Disease: bradyopsia 2
Species: Xenopus laevis
Database: Alliance of Genome Resources disease annotations
Description: A braydopsia that has material basis in homozygous mutation in the RGS9BP gene on chromosome 19q13.
Identifier: DOID:0070364
Synonyms: PERRS2; prolonged electroretinal response suppression-2; RGS9BP-RELATED DISORDERS
Parent terms: is a bradyopsia
Evidence codes: IEA electronic annotation

Associated genes (2):
- rgs9bp.L (regulator of G-protein signaling 9 binding protein L homeolog): implicated via orthology, IEA based on RGS9BP (Hsa)
- rgs9bp.S (regulator of G-protein signaling 9 binding protein S homeolog): implicated via orthology, IEA based on RGS9BP (Hsa)
